MSL complex
Danio rerio, Gene Ontology annotations

A histone acetyltransferase complex that catalyzes the acetylation of a histone H4 lysine residue at position 16. In human, it contains the catalytic subunit MOF, and MSL1, MSL2 and MSL3.

Identifier: GO:0072487
Parent terms: is a H4 histone acetyltransferase complex
Aspect: cellular component
Evidence codes: IBA biological aspect of ancestor; IEA electronic annotation

Genes annotated directly (1):
- kat8 (lysine acetyltransferase 8): part of, IEA

Genes annotated directly: part of, IEA; IBA (4):
- msl1b (MSL complex subunit 1b)
- msl2a (MSL complex subunit 2a)
- msl1a (MSL complex subunit 1a)
- msl2b (MSL complex subunit 2b)
